Organism: Schizosaccharomyces pombe
Source: PomBase single-locus phenotype annotations

Genes whose perturbation gives this phenotype (1):
- bgs4 (cell wall and secondary septum 1,6 branched 1,3-beta-glucan synthase catalytic subunit Bgs4): pbr1-6 (amino_acid_mutation, Not assayed or wild type, cell growth assay) PMID:7592316; pbr1-8 (amino_acid_mutation, Not assayed or wild type, cell growth assay) PMID:7592316

Phenotype: resistance to papulacandin D
An increased chemical resistance phenotype observed in the vegetative growth phase of the life cycle in which cells grow in the presence of a higher concentration of papulacandin D than normal.
Identifier: FYPO:0001965
Synonyms: resistance to papulacandin D during vegetative growth; resistant to papulacandin D
Parent terms: is a increased resistance to chemical during vegetative growth
